congenital disorder of glycosylation type IIl
Caenorhabditis elegans, Alliance of Genome Resources disease annotations

A congenital disorder of glycosylation type II that has material basis in an autosomal recessive mutation of the COG6 gene on chromosome 13q14.11.

Identifier: DOID:0070264
Synonyms: CDG2L; CDG IIl; CDGIIl; CDG syndrome type IIL; COG6-CGD; COG6-CONGENITAL DISORDER OF GLYCOSYLATION
Parent terms: is a congenital disorder of glycosylation type II; is a autosomal recessive disease
Evidence codes: IEA electronic annotation

Associated genes (1):
- cogc-6 (Conserved oligomeric Golgi complex subunit 6): implicated via orthology, IEA based on COG6 (Hsa)
